Organism: Homo sapiens
Source: KEA3, STRING.bind library
Content: physical partners from STRING

Interacting proteins (173):
PDGFRB, SHC3, DLG5, CRKL, HLA-DPB1, MAP2K1, EFNA5, CD38, UNC119, HLA-DQB1, BLNK, GADD45GIP1, SH3GL1, GRB2, JAK3, LYN, PDCD1LG2, PDZD2, CBLB, PXN, TRAP1, SKAP1, CSK, TRAF6, SH2B2,
B2M, SHC2, PTK2B, GRID2IP, CTLA4, PDCD1, CD28, PLCG1, PTPN11, HSP90AB1, EPHA5, CD86, WAS, CD80, ZAP70, CD4, WASL, ITGAV, CD3D, BIRC6, PTPN21, KLRD1, A1BG-AS1, JAK1, PIK3CB,
SHC1, NCK2, ITK, MAGI3, STAM, CASK, EPHA4, STAM2, KIT, CD3E, CRK, HLA-DRB1, VAV3, PTPRCAP, STAT1, STAT5A, PIK3CA, SH3BP2, IGDCC3, PTPRQ, TRAF2, IL2, CD8B, IRS2, SOCS3,
CD2, ITGB5, EPHA7, GRB7, CBL, EPHB2, NCK1, PIK3R1, SLA2, BLK, TNFRSF9, MAPK1, MAP2K5, HLA-DPA1, HLA-DRB5, IL2RA, PATJ, HAVCR2, LRIT3, CAPN2, SOCS2, MAPK3, ARHGEF7, CD3G, TREM2,
TYROBP, IL2RG, CD5, EPHB1, VAV2, HLA-A, PIK3R2, RASA1, PTK2, HLA-DRA, ELMO2, HLA-DQA1, STAT3, SRC, PDGFB, VAV1, EPHA6, MAPK8IP3, CD247, ELMO1, GRAP, MUC1, LRIT1, HLA-DQB2, PLCG2,
RACK1, LAT, HCK, FGR, HSP90AA1, STAT5B, SHC4, PTPN6, PCDH18, PIK3R3, GIT2, CISH, GRAPL, IL2RB, FYN, BTK, CBLC, IRS1, BCAR1, PTPRC, SH2D2A, CD274, GAB2, GRAP2, KLRC2,
CAMLG, PAK1, ARHGAP35, SGK3, VCL, HLA-E, HLA-DQA2, LNX1, INPPL1, EPHA3, ELMO3, CD8A, EZR, JAK2, FN1, SOCS1, SOS1, ART1, EFNB1, DOCK1, MAP2K2, YES1, SYK

Kinase: LCK (LCK proto-oncogene, Src family tyrosine kinase)
